Curated Gene Ontology annotations of one organism
Evidence codes: EXP inferred from experiment; ISS sequence or structural similarity

cytoplasm (cellular component, GO:0005737)
- ntrC (DNA-binding transcriptional regulator NtrC): located in, ISS
- glnA (Glutamine synthetase): located in, ISS

plasma membrane (cellular component, GO:0005886)
- fixP (Cbb3-type cytochrome c oxidase subunit FixP): located in, ISS

glycerol metabolic process (biological process, GO:0006071)
- glpK (Glycerol kinase): involved in, ISS

acyl-L-homoserine-lactone lactonohydrolase activity (molecular function, GO:0102007)
- attM (N-acyl homoserine lactonase AttM): enables, ISS

cyanuric acid amidohydrolase activity (molecular function, GO:0018753)
- AZC_3892 (Cyanuric acid amidohydrolase): enables, EXP PMID:22730121

glutamine synthetase activity (molecular function, GO:0004356)
- glnA: enables, ISS

glycerol kinase activity (molecular function, GO:0004370)
- glpK: enables, ISS

Organism: Azorhizobium caulinodans ORS 571
